Gene list: Stromal cells in Intestine
Species: Homo sapiens
Database: Enrichr library Descartes Cell Types and Tissue 2021
Set type: marker genes of a cell type
Resource: https://descartes.brotmanbaty.org/bbi/human-gene-expression-during-development/

Genes (39):
COL6A5, ADH1B, SP5, LPAR4, CCL19, NXPH1, TCF21, FNDC1, PDGFRA, MSC, TMEM119, NPY, EDAR, OR7E47P, F2RL2, FNDC1-IT1, ITGA11, SYNDIG1, PDGFRB, GLI1, LUM, FZD10, PRR16, ADAMTS14, SPON2,
FBLN1, MMP27, LRP4, SHISA3, GABRG3, CH25H, DPT, PTENP1, LINC01082, ADRA1A, MUSK, EPN3, CXCL14, BMP5
